Gene group: DEAH-box helicases (DHX)
Species: Homo sapiens
Database: HGNC gene groups
Description: References: PMID:21509200, PMID:12782131.
Identifier: HGNC group 500
Parent terms: subgroup of DexD/H helicases (DEXD)

Members (21):
DHX36, DHX57, DHX37, DHX15, DHX38, DHX9, DHX32, DHX35, DHX8, DHX33, DHX40, FANCM, ERCC2, DHX29, BRIP1, DHX30, DDX11, DHX34, RTEL1, DHX58, DHX16
